# Adrenocorticotropin deficient adrenal insufficiency

Organism: Homo sapiens
Source: DisGeNET, all sources
Class: Disease or Syndrome

Score 0.1 to 0.3 (6):
- MEN1 (menin 1)
- NFKB2 (nuclear factor kappa B subunit 2)
- AIP (AHR interacting HSP90 co-chaperone)
- TBX19 (T-box transcription factor 19)
- RBM28 (RNA binding motif protein 28)
- CDH23 (cadherin related 23)

UMLS: C4023211
